# chromosome, subtelomeric region

Organism: Rattus norvegicus
Source: Gene Ontology annotations
Aspect: cellular component
Evidence codes: ISO sequence orthology

A region of the chromosome, adjacent to the telomere (on the centromeric side) that contains repetitive DNA and sometimes genes. This region is usually heterochromatin.

Genes annotated directly (2):
- Atrx (ATRX, chromatin remodeler): located in, ISO
- Sirt6 (sirtuin 6): located in, ISO

Identifier: GO:0099115
Synonyms: subtelomere
Parent terms: is a chromosome, telomeric region
